# molting cycle

Organism: Homo sapiens
Source: Harmonizome dataset GO Biological Process Annotations 2015
Set type: biological process

The periodic casting off and regeneration of an outer covering of cuticle, feathers, hair, horns, skin, etc. (Gene Ontology, GO_0042303)

Genes (15):
KRT14, KRT16, KRT25, KRT33B, KRT83, KRTAP4-3, KRTAP4-5, KRTAP4-8, KRTAP4-9, LOC100996750, MPZL3, PPP1R13L, PTCH2, PTGS2, SNRPE

Link: http://amigo.geneontology.org/amigo/term/GO:0042303
